# negative regulation of mitotic cytokinesis

Organism: Candida dubliniensis CD36
Source: Gene Ontology annotations
Aspect: biological process
Evidence codes: IEA electronic annotation

Any process that stops, prevents or reduces the frequency, rate or extent of mitotic cytokinesis.

Genes annotated directly (1):
- MKC1 (mitogen-activated serine/threonine-protein kinase): acts upstream of or within, IEA

Further genes annotated to more specific terms (2):
- CST20 (mitogen-activated protein kinase kinase kinase kinase)
- CDC28 (cyclin-dependent serine/threonine-protein kinase)

Identifier: GO:1902413
Synonyms: down regulation of cytokinesis after mitosis; down regulation of mitotic cytokinesis; down-regulation of cytokinesis after mitosis; down-regulation of mitotic cytokinesis; downregulation of cytokinesis after mitosis; downregulation of mitotic cytokinesis
Parent terms: is a negative regulation of cytokinesis; is a regulation of mitotic cytokinesis
Regulates: negatively regulates mitotic cytokinesis
Child terms with annotated genes: negative regulation of mitotic cytokinetic process (2)
